PMC3110060__F1
Homo sapiens, Harmonizome dataset PFOCR Pathway Figure Associations 2023

MicroRegulators come of age in senescence (Pathway Figure Optical Character Recognition, )

Study: PMC3110060
Link: https://pfocr.wikipathways.org/figures/PMC3110060__F1.html
Set type: pathway

Genes (7):
IRAK1, BMI1, CDK6, SIRT1, ELK1, HMGA2, CDK4
